Structure: straight limb of immature loop of Henle
Species: Mus musculus
Database: Alliance of Genome Resources curated wild-type expression
Identifier: EMAPA:31017
Parent terms: part of immature loop of Henle; part of medullary renal tubule
Aspect: anatomical structure

Genes expressed here (1):
- Pipox (pipecolic acid oxidase): (TS23, RNA in situ)
